Relations of Saccharomyces cerevisiae EDC3 in curated interaction databases, through Pathway Commons

EDC3 interacts with ADH3 (IntAct) [PMID 16429126]; CCT3 (BioGRID) [PMID 18511909]; CCT7 (IntAct) [PMID 19536198]; DCP1 (IntAct/BioGRID) [PMID 11283351, 16429126, 16554755, 17984320, 18408161]; DCP2 (IntAct/BioGRID) [PMID 10688190, 10900456, 11805826, 16429126, 16554755, 17984320 and 7 more]; DSN1 (BioGRID) [PMID 21107429]; LSM1 (IntAct/BioGRID) [PMID 16429126, 16554755]; LSM2 (IntAct/BioGRID) [PMID 10900456, 16429126]; LSM3 (IntAct/BioGRID) [PMID 16554755]; LSM4 (IntAct/BioGRID) [PMID 16429126, 18467557]; LSM5 (IntAct) [PMID 16429126]; LSM8 (IntAct/BioGRID) [PMID 9207794, 10688190, 10900456]; NAF1 (IntAct) [PMID 14690591]; SSA1 (IntAct) [PMID 19536198]; SSA2 (IntAct) [PMID 16429126, 19536198]; TPK1 (BioGRID) [PMID 16319894]; XRN1 (IntAct/BioGRID) [PMID 10900456, 16429126].